Gene set: PMC2593012 F3
Species: Homo sapiens
Database: Enrichr library PFOCR Pathways 2023
Study: PMC2593012
Set type: genes read from a pathway figure of a published paper
Resource: https://pfocr.wikipathways.org/

Genes (9):
FAP JUN MAG MAL MAPK10 MAPK13 MAPT RAC2 RHOJ
